Organism: Homo sapiens
Source: Enrichr library PFOCR Pathways 2023
Set type: genes read from a pathway figure of a published paper
Resource: https://pfocr.wikipathways.org/

Genes (10):
- E2F4 (E2F transcription factor 4)
- E2F3 (E2F transcription factor 3)
- CDK2 (cyclin dependent kinase 2)
- E2F5 (E2F transcription factor 5)
- E2F7 (E2F transcription factor 7)
- CDK4 (cyclin dependent kinase 4)
- RB1 (RB transcriptional corepressor 1)
- E2F6 (E2F transcription factor 6)
- E2F2 (E2F transcription factor 2)
- E2F1 (E2F transcription factor 1)

Gene list: PMC4333762 F3
Study: PMC4333762
